# positive regulation of endocytosis

Organism: Homo sapiens
Source: Harmonizome dataset GO Biological Process Annotations 2025
Set type: biological process
Association: gene-biological process associations from curated gene annotations
Measurement: association by literature curation

Any process that activates or increases the frequency, rate or extent of endocytosis. (Gene Ontology, GO_0045807)

Genes (86):
- IFNG (interferon gamma)
- CCL19 (C-C motif chemokine ligand 19)
- SIRPB1 (signal regulatory protein beta 1)
- SFTPD (surfactant protein D)
- ARAP1 (ArfGAP with RhoGAP domain, ankyrin repeat and PH domain 1)
- PTPRJ (protein tyrosine phosphatase receptor type J)
- SIRPG (signal regulatory protein gamma)
- TULP1 (TUB like protein 1)
- TOR1A (torsin family 1 member A)
- NLGN1 (neuroligin 1)
- FCGR2C (Fc gamma receptor IIc (gene/pseudogene))
- B2M (beta-2-microglobulin)
- APOE (apolipoprotein E)
- BICD1 (BICD cargo adaptor 1)
- STAT3 (signal transducer and activator of transcription 3)
- TUB (TUB bipartite transcription factor)
- CBL (Cbl proto-oncogene)
- IL4 (interleukin 4)
- CYBA (cytochrome b-245 alpha chain)
- SLC11A1 (solute carrier family 11 member 1)
- C3 (complement C3)
- CLEC7A (C-type lectin domain containing 7A)
- APOA2 (apolipoprotein A2)
- AXL (AXL receptor tyrosine kinase)
- PYCARD (PYD and CARD domain containing)
- TREM2 (triggering receptor expressed on myeloid cells 2)
- SERPINE1 (serpin family E member 1)
- GATA2 (GATA binding protein 2)
- HNRNPK (heterogeneous nuclear ribonucleoprotein K)
- FCER1G (Fc epsilon receptor Ig)
- PTPRC (protein tyrosine phosphatase receptor type C)
- DAB2 (DAB adaptor protein 2)
- SNCA (synuclein alpha)
- C1D (C1D nuclear receptor corepressor)
- APOA1 (apolipoprotein A1)
- HIP1 (huntingtin interacting protein 1)
- CLN3 (CLN3 lysosomal/endosomal transmembrane protein, battenin)
- RAB27A (RAB27A, member RAS oncogene family)
- CCL21 (C-C motif chemokine ligand 21)
- MBL2 (mannose binding lectin 2)
- RAB21 (RAB21, member RAS oncogene family)
- IL15RA (interleukin 15 receptor subunit alpha)
- PPT1 (palmitoyl-protein thioesterase 1)
- ABCA7 (ATP binding cassette subfamily A member 7)
- CALY (calcyon neuron specific vesicular protein)
- APOA5 (apolipoprotein A5)
- NEDD4L (NEDD4 like E3 ubiquitin protein ligase)
- LMAN2 (lectin, mannose binding 2)
- CLU (clusterin)
- AHSG (alpha 2-HS glycoprotein)
- DOCK2 (dedicator of cytokinesis 2)
- HFE (homeostatic iron regulator)
- LDLRAP1 (low density lipoprotein receptor adaptor protein 1)
- TFR2 (transferrin receptor 2)
- IL2RB (interleukin 2 receptor subunit beta)
- FPR2 (formyl peptide receptor 2)
- IL15 (interleukin 15)
- PRKCA (protein kinase C alpha)
- DLL1 (delta like canonical Notch ligand 1)
- SPACA3 (sperm acrosome associated 3)
- CALR (calreticulin)
- LYAR (Ly1 antibody reactive)
- CD47 (CD47 molecule)
- ABCA13 (ATP binding cassette subfamily A member 13)
- SGIP1 (SH3GL interacting endocytic adaptor 1)
- VPS28 (VPS28 subunit of ESCRT-I)
- VTN (vitronectin)
- FCGR2B (Fc gamma receptor IIb)
- FLOT1 (flotillin 1)
- CAMK1D (calcium/calmodulin dependent protein kinase ID)
- CDC42 (cell division cycle 42)
- CLIP3 (CAP-Gly domain containing linker protein 3)
- GAS6 (growth arrest specific 6)
- FCGR2A (Fc gamma receptor IIa)
- IL2RG (interleukin 2 receptor subunit gamma)
- TF (transferrin)
- AZU1 (azurocidin 1)
- FCGR1A (Fc gamma receptor Ia)
- PLA2G5 (phospholipase A2 group V)
- CBLL1 (Cbl proto-oncogene like 1)
- MERTK (MER proto-oncogene, tyrosine kinase)
- GPC3 (glypican 3)
- ANKFY1 (ankyrin repeat and FYVE domain containing 1)
- SMPD1 (sphingomyelin phosphodiesterase 1)
- SIRPA (signal regulatory protein alpha)
- CD151 (CD151 molecule (Raph blood group))

Link: http://amigo.geneontology.org/amigo/term/GO:0045807
